microRNA set: Parathyroid Carcinoma
Species: Homo sapiens
Database: miEAA, HMDD precursor

microRNAs (6):
hsa-mir-126 hsa-mir-139 hsa-mir-199b hsa-mir-222 hsa-mir-30b hsa-mir-517c
